Organism: Homo sapiens
Source: miEAA, miRBase Seed family mature

microRNAs (1):
- hsa-miR-152-5p

microRNA set: GGUUCUG
